Kinase: PAK1 (p21 (RAC1) activated kinase 1)
Species: Homo sapiens
Database: KEA3, STRING.bind library
Content: physical partners from STRING

Interacting proteins (117):
- FLNB (filamin B)
- LAMC2 (laminin subunit gamma 2)
- PAK4 (p21 (RAC1) activated kinase 4)
- LAMB3 (laminin subunit beta 3)
- LAMA3 (laminin subunit alpha 3)
- LAMA2 (laminin subunit alpha 2)
- SLIT2 (slit guidance ligand 2)
- DSCAM (DS cell adhesion molecule)
- CHRM1 (cholinergic receptor muscarinic 1)
- BUB1B-PAK6 (BUB1B-PAK6 readthrough)
- EPHB3 (EPH receptor B3)
- VAV3 (vav guanine nucleotide exchange factor 3)
- EFNB1 (ephrin B1)
- PAK3 (p21 (RAC1) activated kinase 3)
- CAMKK1 (calcium/calmodulin dependent protein kinase kinase 1)
- ARHGEF7 (Rho guanine nucleotide exchange factor 7)
- CTNNB1 (catenin beta 1)
- EPHA7 (EPH receptor A7)
- PAK2 (p21 (RAC1) activated kinase 2)
- LAMB1 (laminin subunit beta 1)
- ARHGEF38 (Rho guanine nucleotide exchange factor 38)
- DNMBP (dynamin binding protein)
- UTRN (utrophin)
- CDK6 (cyclin dependent kinase 6)
- NF2 (NF2, moesin-ezrin-radixin like (MERLIN) tumor suppressor)
- NCK2 (NCK adaptor protein 2)
- MET (MET proto-oncogene, receptor tyrosine kinase)
- VAV2 (vav guanine nucleotide exchange factor 2)
- PAK5 (p21 (RAC1) activated kinase 5)
- GIT2 (GIT ArfGAP 2)
- RAC3 (Rac family small GTPase 3)
- SOS2 (SOS Ras/Rho guanine nucleotide exchange factor 2)
- CDC42 (cell division cycle 42)
- ACTA1 (actin alpha 1, skeletal muscle)
- AGRN (agrin)
- ROBO3 (roundabout guidance receptor 3)
- FER (FER tyrosine kinase)
- SEMA3A (semaphorin 3A)
- SPATA13 (spermatogenesis associated 13)
- GIT1 (GIT ArfGAP 1)
- PLXNA4 (plexin A4)
- DVL1 (dishevelled segment polarity protein 1)
- TIAM2 (TIAM Rac1 associated GEF 2)
- NRP1 (neuropilin 1)
- PLXNA2 (plexin A2)
- NISCH (nischarin)
- LAMA1 (laminin subunit alpha 1)
- EPHB6 (EPH receptor B6)
- ARHGEF9 (Cdc42 guanine nucleotide exchange factor 9)
- MST1R (macrophage stimulating 1 receptor)
- PLCG1 (phospholipase C gamma 1)
- DAG1 (dystroglycan 1)
- GRAP2 (GRB2 related adaptor protein 2)
- STAT5A (signal transducer and activator of transcription 5A)
- CTTN (cortactin)
- RAPSN (receptor associated protein of the synapse)
- LAMA5 (laminin subunit alpha 5)
- EPHA4 (EPH receptor A4)
- EPHB1 (EPH receptor B1)
- STIM1 (stromal interaction molecule 1)
- PLCG2 (phospholipase C gamma 2)
- PREX1 (phosphatidylinositol-3,4,5-trisphosphate dependent Rac exchange factor 1)
- LCP2 (lymphocyte cytosolic protein 2)
- FBXO28 (F-box protein 28)
- NCF4 (neutrophil cytosolic factor 4)
- AURKA (aurora kinase A)
- LAMC3 (laminin subunit gamma 3)
- PREX2 (phosphatidylinositol-3,4,5-trisphosphate dependent Rac exchange factor 2)
- PTK2 (protein tyrosine kinase 2)
- ITGB1 (integrin subunit beta 1)
- EFNB2 (ephrin B2)
- DMD (dystrophin)
- PXN (paxillin)
- RAC2 (Rac family small GTPase 2)
- VAV1 (vav guanine nucleotide exchange factor 1)
- DOK2 (docking protein 2)
- ITGA1 (integrin subunit alpha 1)
- LAMB2 (laminin subunit beta 2)
- PLXNB3 (plexin B3)
- SOS1 (SOS Ras/Rac guanine nucleotide exchange factor 1)
- A1BG-AS1 (A1BG antisense RNA 1)
- EFNB3 (ephrin B3)
- EPHA5 (EPH receptor A5)
- ARHGEF37 (Rho guanine nucleotide exchange factor 37)
- FLNC (filamin C)
- ARHGEF4 (Rho guanine nucleotide exchange factor 4)
- EPHB4 (EPH receptor B4)
- LAMA4 (laminin subunit alpha 4)
- CAMKK2 (calcium/calmodulin dependent protein kinase kinase 2)
- NCK1 (NCK adaptor protein 1)
- SRC (SRC proto-oncogene, non-receptor tyrosine kinase)
- ROBO2 (roundabout guidance receptor 2)
- FES (FES proto-oncogene, tyrosine kinase)
- MUSK (muscle associated receptor tyrosine kinase)
- EPHA3 (EPH receptor A3)
- OXSR1 (oxidative stress responsive kinase 1)
- FYN (FYN proto-oncogene, Src family tyrosine kinase)
- NCF1 (neutrophil cytosolic factor 1)
- ARPC1B (actin related protein 2/3 complex subunit 1B)
- CHRNA1 (cholinergic receptor nicotinic alpha 1 subunit)
- EPHB2 (EPH receptor B2)
- FRK (fyn related Src family tyrosine kinase)
- ARHGEF6 (Rac/Cdc42 guanine nucleotide exchange factor 6)
- FLNA (filamin A)
- PLXNA1 (plexin A1)
- TIAM1 (TIAM Rac1 associated GEF 1)
- YES1 (YES proto-oncogene 1, Src family tyrosine kinase)
- CHL1 (cell adhesion molecule L1 like)
- DSCAML1 (DS cell adhesion molecule like 1)
- DCC (DCC netrin 1 receptor)
- RAC1 (Rac family small GTPase 1)
- PLXNA3 (plexin A3)
- LCK (LCK proto-oncogene, Src family tyrosine kinase)
- PRMT5 (protein arginine methyltransferase 5)
- ROBO1 (roundabout guidance receptor 1)
- NTN1 (netrin 1)
- LAMC1 (laminin subunit gamma 1)
